# Tyrosinemia Type 3 (TYRO3)

Organism: Mus musculus
Source: PathWhiz, Enrichment Map gene sets
Note: members projected from human orthologs

Genes (11):
- Hpd (4-hydroxyphenylpyruvic acid dioxygenase)
- Fah (fumarylacetoacetate hydrolase)
- Pah (phenylalanine hydroxylase)
- Hgd (homogentisate 1, 2-dioxygenase)
- Gstz1 (glutathione transferase zeta 1 (maleylacetoacetate isomerase))
- Tat (tyrosine aminotransferase)
- Farsa (phenylalanyl-tRNA synthetase, alpha subunit)
- Got1 (glutamic-oxaloacetic transaminase 1, soluble)
- Yars1 (tyrosyl-tRNA synthetase 1)
- Il4i1 (interleukin 4 induced 1)
- Farsb (phenylalanyl-tRNA synthetase, beta subunit)

Identifier: PW000121
